intracellular zinc ion homeostasis
Pseudomonas aeruginosa PAO1, Gene Ontology annotations

A homeostatic process involved in the maintenance of a steady state level of zinc ions within a cell.

Identifier: GO:0006882
Synonyms: cellular zinc ion homeostasis
Parent terms: is a intracellular monoatomic cation homeostasis; is a inorganic ion homeostasis
Aspect: biological process
Evidence codes: EXP inferred from experiment; IBA biological aspect of ancestor; IMP mutant phenotype

Genes annotated directly (3):
- np20 (transcriptional regulator): involved in, IMP PMID:24086521
- PA3963 (transporter): involved in, IBA
- tonB: involved in, EXP PMID:41493370
